Gene list: Paroxysmal cold hemoglobinuria
Species: Homo sapiens
Database: Enrichr library Rare Diseases AutoRIF ARCHS4 Predictions
Set type: genes associated with a disease
Resource: https://amp.pharm.mssm.edu/geneshot/

Genes (200):
PARP10, APBB1IP, GPSM3, TBXAS1, FGR, STAT5A, ELL, NCF2, ELF4, CORO7, SASH3, AP5B1, STAT6, TYROBP, NLRC5, RELT, ARHGAP4, ARHGAP30, SUN2, EVI2B, SBNO2, ADAM8, LRCH4, DENND1C, OGFR,
TYK2, IFI30, TFEB, ARAP1, HK3, TNFAIP2, CYTH1, VSIR, NFAM1, SIPA1, CHST15, FMNL1, ARHGAP25, ARRB2, CYBA, CTSS, C5AR1, CCR1, PILRA, FPR1, GMIP, IL10RA, LRRC25, GBP2, AKNA,
RASSF5, WIPF1, NCF1, FERMT3, SHKBP1, ABCA7, FCGRT, TOM1, IRF9, PRKCD, RAC2, TAP1, TNFRSF1A, NCF1B, CYTH4, HCLS1, ABTB1, LSP1, TGFB1, TYMP, STX11, TCIRG1, UNC93B1, SH3BP1, PPM1M,
ARHGEF1, DPEP2, SIRPB1, VASP, ALOX5, IFNGR2, CDC42SE1, LGALS9, CFP, PIK3CD, OSCAR, SQOR, LILRB2, SECTM1, EHBP1L1, CD68, LAPTM5, THEMIS2, GNAI2, NPL, EMILIN2, ICAM3, CSK, ZDHHC18, VAV1,
PTAFR, PTK2B, TMEM127, ADGRE5, GRN, KCNQ1, EFHD2, RASAL3, AQP9, ARHGAP45, NCF4, MPEG1, ARHGAP27, RPS6KA1, SPI1, NOD2, IRF1, ARHGAP9, TNFRSF14, LITAF, SELPLG, HLA-C, CD4, SIGLEC5, GRK2,
CSF2RB, PIK3AP1, CTSZ, LCP1, MGAT1, SYK, ACSL1, MYO1F, IL17RA, TNIP1, MOB3A, PIK3R5, TNFRSF1B, ARPC1B, NBEAL2, STXBP2, LILRA6, NINJ1, EHD1, NADK, PTPN6, ADGRE2, SIGLEC9, HLA-A, LCP2,
UNC13D, PLEKHO2, MAN2B1, AOAH, PLBD1, IL6R, RELB, DOCK8, PARVG, MX2, MYO9B, CCDC88B, CD53, PSTPIP1, LILRB3, STK40, HLA-E, NCKAP1L, IL4R, DOK3, HCK, TLR2, CORO1A, TEP1, PPP1R18,
APOBR, IRF5, MYD88, CASP4, NCF1C, SLC15A3, DOCK2, HLA-B, SMAP2, TLR8, NFKB2, ANXA11, RNF149, PLCB2, LYN, TPP1, TRIM25, KLF13, CTDSP1, BCL3, MYO1G, WAS, RHOG, RIN3, ITGAX
